nucleosome disassembly
Homo sapiens, Gene Ontology annotations

The controlled breakdown of nucleosomes, the beadlike structural units of eukaryotic chromatin composed of histones and DNA.

Identifier: GO:0006337
Parent terms: is a protein-DNA complex disassembly; is a nucleosome organization
Aspect: biological process
Evidence codes: IBA biological aspect of ancestor; IDA direct assay; IEA electronic annotation; IMP mutant phenotype; ISS sequence or structural similarity; TAS traceable author statement

Genes annotated directly (13):
- GRWD1 (glutamate rich WD repeat containing 1): involved in, IMP PMID:27552915
- H2BC1 (H2B clustered histone 1): involved in, ISS; IEA
- SMARCE1 (SWI/SNF related BAF chromatin remodeling complex subunit E1): involved in, TAS PMID:9435219
- SET (SET nuclear proto-oncogene): involved in, TAS PMID:11555662
- H2AC25 (H2A clustered histone 25): involved in, IMP PMID:22334663
- MPO (myeloperoxidase): involved in, IDA PMID:40963017
- ATAD2 (ATPase family AAA domain containing 2): involved in, IBA
- SUPT16H (SPT16 homolog, facilitates chromatin remodeling subunit): involved in, TAS PMID:10421373; IDA PMID:16902406
- TNP1 (transition protein 1): involved in, IMP PMID:10781074
- NFE2 (nuclear factor, erythroid 2): involved in, TAS PMID:9305852
- SSRP1 (structure specific recognition protein 1): involved in, IDA PMID:16902406
- ATAD2B (ATPase family AAA domain containing 2B): involved in, IBA
- HMGA1 (high mobility group AT-hook 1): involved in, TAS PMID:10428834

Complexes and other annotated entities (1):
- FACT complex: involved in, IDA PMID:16902406
